excitatory extracellular ligand-gated monoatomic ion channel activity
Gallus gallus, Gene Ontology annotations

Enables the transmembrane transfer of an ion by a channel that opens when a specific extracellular ligand has been bound by the channel complex or one of its constituent parts, where channel opening contributes to an increase in membrane potential.

Identifier: GO:0005231
Parent terms: is a extracellular ligand-gated monoatomic ion channel activity
Child terms with annotated genes: extracellularly ATP-gated monoatomic cation channel activity (7); extracellularly glutamate-gated ion channel activity (1); extracellularly glycine-gated ion channel activity (4); acetylcholine-gated monoatomic cation-selective channel activity (16)
Aspect: molecular function
Evidence codes: IBA biological aspect of ancestor

Genes annotated directly (3):
- GLRA1 (glycine receptor alpha 1): enables, IBA
- GLRB (glycine receptor beta): enables, IBA
- GLRA3 (glycine receptor alpha 3): enables, IBA

Further genes annotated to more specific terms (25):
- CHRNA1 (cholinergic receptor nicotinic alpha 1 subunit)
- CHRNA10 (cholinergic receptor, nicotinic, alpha 10 (neuronal))
- CHRNA2 (cholinergic receptor nicotinic alpha 2 subunit)
- CHRNA3 (cholinergic receptor nicotinic alpha 3 subunit)
- CHRNA4 (cholinergic receptor nicotinic alpha 4 subunit)
- CHRNA5 (cholinergic receptor nicotinic alpha 5 subunit)
- CHRNA6 (cholinergic receptor nicotinic alpha 6 subunit)
- CHRNA7 (cholinergic receptor nicotinic alpha 7 subunit)
- CHRNA8 (neuronal acetylcholine receptor subunit alpha-7-like)
- CHRNA9 (cholinergic receptor nicotinic alpha 9 subunit)
- CHRNB1
- CHRNB2 (cholinergic receptor nicotinic beta 2 subunit)
- CHRNB3 (cholinergic receptor nicotinic beta 3 subunit)
- CHRNB4 (cholinergic receptor nicotinic beta 4 subunit)
- CHRND (cholinergic receptor nicotinic delta subunit)
- CHRNG (cholinergic receptor nicotinic gamma subunit)
- GLRA2 (glycine receptor alpha 2)
- GRIN2B (glutamate ionotropic receptor NMDA type subunit 2B)
- P2RX1 (purinergic receptor P2X 1)
- P2RX2 (purinergic receptor P2X 2)
- P2RX3 (purinergic receptor P2X 3)
- P2RX4 (purinergic receptor P2X 4)
- P2RX5 (purinergic receptor P2X 5)
- P2RX6 (purinergic receptor P2X 6)
- P2RX7 (purinergic receptor P2X 7)
